# regulation of muscle contraction

Organism: Sus scrofa
Source: Gene Ontology annotations
Aspect: biological process
Evidence codes: IEA electronic annotation

Any process that modulates the frequency, rate or extent of muscle contraction.

Genes annotated directly: involved in, IEA (8):
- TNNT1 (troponin T1, slow skeletal type)
- TNNC1 (troponin C1, slow skeletal and cardiac type)
- TNNT3 (troponin T3, fast skeletal type)
- ADRA1B (adrenoceptor alpha 1B)
- TNNC2 (troponin C2, fast skeletal type)
- TNNT2 (troponin T2, cardiac type)
- ATP2A2 (ATPase sarcoplasmic/endoplasmic reticulum Ca2+ transporting 2)
- ADRA1A (adrenoceptor alpha 1A)

Further genes annotated to more specific terms (82):
- A0A8W4FMC1
- ACE2 (angiotensin converting enzyme 2)
- ACTN3 (actinin alpha 3)
- ADGRD1 (adhesion G protein-coupled receptor D1)
- ADRA2A (adrenoceptor alpha 2A)
- ADRA2B (adrenoceptor alpha 2B)
- ADRA2C (adrenoceptor alpha 2C)
- ADRB2 (adrenoceptor beta 2)
- ADRB3 (adrenoceptor beta 3)
- AKAP9 (A-kinase anchoring protein 9)
- ANK2 (ankyrin 2)
- ATP1A2 (ATPase Na+/K+ transporting subunit alpha 2)
- ATP1B1 (ATPase Na+/K+ transporting subunit beta 1)
- ATP2B1 (ATPase plasma membrane Ca2+ transporting 1)
- BDKRB1 (bradykinin receptor B1)
- BMP10 (bone morphogenetic protein 10)
- C5H12orf57 (chromosome 5 C12orf57 homolog)
- CACNA1C (calcium voltage-gated channel subunit alpha1 C)
- CALHM5 (calcium homeostasis modulator family member 5)
- CASQ1 (calsequestrin 1)
- CASQ2 (calsequestrin 2)
- CAV3 (caveolin 3)
- CHRM2 (cholinergic receptor muscarinic 2)
- CHRM3 (cholinergic receptor muscarinic 3)
- CLIC2 (chloride intracellular channel 2)
- CTNNA3 (catenin alpha 3)
- CTTN (cortactin)
- DMPK (DM1 protein kinase)
- DOCK5 (dedicator of cytokinesis 5)
- DSC2 (desmocollin 2)
- DSP (desmoplakin)
- EDN1 (endothelin 1)
- EDN2 (endothelin 2)
- EDN3 (endothelin 3)
- F2R (coagulation factor II thrombin receptor)
- FKBP1A (FKBP prolyl isomerase 1A)
- FKBP1B (FKBP prolyl isomerase 1B)
- GJA5 (gap junction protein alpha 5)
- GPER1 (G protein-coupled estrogen receptor 1)
- GRK2 (G protein-coupled receptor kinase 2)
- HCN4 (hyperpolarization activated cyclic nucleotide gated potassium channel 4)
- INS (insulin)
- JUP (junction plakoglobin)
- KBTBD13 (kelch repeat and BTB domain containing 13)
- KCNJ2 (potassium inwardly rectifying channel subfamily J member 2)
- KCNMA1 (potassium calcium-activated channel subfamily M alpha 1)
- KCNQ1 (potassium voltage-gated channel subfamily Q member 1)
- MYL3 (myosin light chain 3)
- MYLK (myosin light chain kinase)
- MYLK2 (myosin light chain kinase 2)
- MYOCD (myocardin)
- NMU (neuromedin U)
- NPPA (natriuretic peptide A)
- OXT (oxytocin/neurophysin I prepropeptide)
- OXTR (oxytocin receptor)
- P2RX4 (purinergic receptor P2X 4)
- PGR (progesterone receptor)
- PKP2 (plakophilin 2)
- PLN (phospholamban)
- RANGRF (RAN guanine nucleotide release factor)
- RGS2 (regulator of G protein signaling 2)
- RHOA (ras homolog family member A)
- RNF207 (ring finger protein 207)
- RYR2 (ryanodine receptor 2)
- SCN10A (sodium voltage-gated channel alpha subunit 10)
- SCN4A (sodium voltage-gated channel alpha subunit 4)
- SETD3 (SET domain containing 3, actin N3(tau)-histidine methyltransferase)
- SLC8A3 (solute carrier family 8 member A3)
- SLC9A1 (solute carrier family 9 member A1)
- SMAD7 (SMAD family member 7)
- SOD1 (superoxide dismutase 1)
- SPHK1 (sphingosine kinase 1)
- SPX (spexin hormone)
- SRF (serum response factor)
- SRI (sorcin)
- TACR1 (tachykinin receptor 1)
- TACR2 (tachykinin receptor 2)
- TNNI3 (troponin I3, cardiac type)
- TNNI3K (TNNI3 interacting kinase)
- TRPM4 (transient receptor potential cation channel subfamily M member 4)
- TRPV4 (transient receptor potential cation channel subfamily V member 4)
- ZDHHC21 (zinc finger DHHC-type palmitoyltransferase 21)

Identifier: GO:0006937
Parent terms: is a regulation of muscle system process
Regulates: regulates muscle contraction
Child terms with annotated genes: regulation of smooth muscle contraction (37); regulation of striated muscle contraction (52); regulation of muscle filament sliding (2); negative regulation of muscle contraction (11); positive regulation of muscle contraction (22)
